# glutamine-tRNA ligase activity

Organism: Macaca mulatta
Source: Gene Ontology annotations
Aspect: molecular function
Evidence codes: IBA biological aspect of ancestor; IEA electronic annotation

Catalysis of the reaction: ATP + L-glutamine + tRNA(Gln) = AMP + diphosphate + L-glutaminyl-tRNA(Gln).

Genes annotated directly (2):
- QARS1 (glutaminyl-tRNA synthetase 1): enables, IEA; IBA
- LARS1 (leucyl-tRNA synthetase 1): enables, IEA

Identifier: GO:0004819
Synonyms: glutaminyl-tRNA synthetase activity
Parent terms: is a aminoacyl-tRNA ligase activity
